# dna catabolic process

Organism: Homo sapiens
Source: Harmonizome dataset GO Biological Process Annotations 2015
Set type: biological process

The cellular DNA metabolic process resulting in the breakdown of DNA, deoxyribonucleic acid, one of the two main types of nucleic acid, consisting of a long unbranched macromolecule formed from one or two strands of linked deoxyribonucleotides, the 3'-phosphate group of each constituent deoxyribonucleotide being joined in 3',5'-phosphodiester linkage to the 5'-hydroxyl group of the deoxyribose moiety of the next one. (Gene Ontology, GO_0006308)

Genes (97):
- NME1 (NME/NM23 nucleoside diphosphate kinase 1)
- UBE2V2 (ubiquitin conjugating enzyme E2 V2)
- RAD50 (RAD50 double strand break repair protein)
- RAD51C (RAD51 paralog C)
- ENDOG (endonuclease G)
- MEIOB (meiosis specific with OB-fold)
- ERCC5 (ERCC excision repair 5, endonuclease)
- GEN1 (GEN1 structure-specific endonuclease)
- RAD52 (RAD52 DNA repair protein)
- SMUG1 (single-strand-selective monofunctional uracil-DNA glycosylase 1)
- DCLRE1A (DNA cross-link repair 1A)
- GTF2H3 (general transcription factor IIH subunit 3)
- FEN1 (flap structure-specific endonuclease 1)
- FOXL2 (forkhead box L2)
- NEIL1 (nei like DNA glycosylase 1)
- APTX (aprataxin)
- ISG20 (interferon stimulated exonuclease gene 20)
- DICER1 (dicer 1, ribonuclease III)
- RBBP8 (RB binding protein 8, endonuclease)
- NTHL1 (nth like DNA glycosylase 1)
- ZRANB3 (zinc finger RANBP2-type containing 3)
- DFFA (DNA fragmentation factor subunit alpha)
- TDG (thymine DNA glycosylase)
- DDB1 (damage specific DNA binding protein 1)
- ERCC2 (ERCC excision repair 2, TFIIH core complex helicase subunit)
- HMGB1 (high mobility group box 1)
- DCLRE1C (DNA cross-link repair 1C)
- MUTYH (mutY DNA glycosylase)
- EXO1 (exonuclease 1)
- NEIL3 (nei like DNA glycosylase 3)
- EXO5 (exonuclease 5)
- SLX4 (SLX4 structure-specific endonuclease subunit)
- BLM (BLM RecQ like helicase)
- SETMAR (SET and mariner transposase domain methyltransferase)
- UNG (uracil DNA glycosylase)
- DNASE2B (deoxyribonuclease 2 beta)
- RAD9A (RAD9 checkpoint clamp component A)
- XPA (XPA, DNA damage recognition and repair factor)
- EXOG (exo/endonuclease G)
- H1-0 (H1.0 linker histone)
- MBD4 (methyl-CpG binding domain 4, DNA glycosylase)
- RPA3 (replication protein A3)
- ERCC4 (ERCC excision repair 4, endonuclease catalytic subunit)
- MNAT1 (MNAT1 component of CDK activating kinase)
- PNKP (polynucleotide kinase 3'-phosphatase)
- KPNB1 (karyopherin subunit beta 1)
- TATDN3 (TatD DNase domain containing 3)
- XRCC3 (X-ray repair cross complementing 3)
- SPO11 (SPO11 initiator of meiotic double strand breaks)
- TREX1 (three prime repair exonuclease 1)
- CCNH (cyclin H)
- UBE2N (ubiquitin conjugating enzyme E2 N)
- ENDOV (endonuclease V)
- TATDN2 (TatD DNase domain containing 2)
- HMGB2 (high mobility group box 2)
- XPC (XPC complex subunit, DNA damage recognition and repair factor)
- CASP3 (caspase 3)
- RPA1 (replication protein A1)
- DFFB (DNA fragmentation factor subunit beta)
- TATDN1 (TatD DNase domain containing 1)
- KPNA1 (karyopherin subunit alpha 1)
- CYCS (cytochrome c, somatic)
- MUS81 (MUS81 structure-specific endonuclease subunit)
- XRN2 (5'-3' exoribonuclease 2)
- AIFM1 (apoptosis inducing factor mitochondria associated 1)
- FAN1 (FANCD2 and FANCI associated nuclease 1)
- MRE11 (MRE11 double strand break repair nuclease)
- GTF2H4 (general transcription factor IIH subunit 4)
- CDK7 (cyclin dependent kinase 7)
- DDB2 (damage specific DNA binding protein 2)
- RPS3 (ribosomal protein S3)
- RAD1 (RAD1 checkpoint DNA exonuclease)
- POLD1 (DNA polymerase delta 1, catalytic subunit)
- DNA2 (DNA replication helicase/nuclease 2)
- NEIL2 (nei like DNA glycosylase 2)
- APEX2 (apurinic/apyrimidinic endodeoxyribonuclease 2)
- TREX2 (three prime repair exonuclease 2)
- GTF2H1 (general transcription factor IIH subunit 1)
- APEX1 (apurinic/apyrimidinic endodeoxyribonuclease 1)
- APLF (aprataxin and PNKP like factor)
- DNASE1L3 (deoxyribonuclease 1L3)
- ERCC3 (ERCC excision repair 3, TFIIH core complex helicase subunit)
- MGME1 (mitochondrial genome maintenance exonuclease 1)
- SMARCAD1 (SNF2 related chromatin remodeling ATPase with DExD box 1)
- DNASE1L2 (deoxyribonuclease 1 like 2)
- FBH1 (F-box DNA helicase 1)
- DNASE1 (deoxyribonuclease 1)
- RPA2 (replication protein A2)
- DNASE2 (deoxyribonuclease 2, lysosomal)
- ALKBH1 (alkB homolog 1, histone H2A dioxygenase)
- HMGA2 (high mobility group AT-hook 2)
- CECR2 (CECR2 histone acetyl-lysine reader)
- MPG (N-methylpurine DNA glycosylase)
- RAD23B (RAD23 nucleotide excision repair protein B)
- DNASE1L1 (deoxyribonuclease 1 like 1)
- ERCC1 (ERCC excision repair 1, endonuclease non-catalytic subunit)
- OGG1 (8-oxoguanine DNA glycosylase)

Link: http://amigo.geneontology.org/amigo/term/GO:0006308
